Organism: Drosophila melanogaster
Source: FlyEnrichr library GO Biological Process 2018
Set type: genes annotated to a Gene Ontology biological process

Genes (30):
Vha100-5, Vha13, Vha68-2, Vha16-4, Vha36-3, Vha16-5, Atpalpha, Vha36-1, JYalpha, VhaAC45, Vha36-2, Vha16-3, VhaAC39-2, Vha16-1, Vha55, Vha26, Vha100-3, Vha44, Vha16-2, Vha100-1, VhaSFD, Vha14-2, VhaPPA1-1, Vha100-2, VhaPPA1-2,
VhaM9, Vha68-3, Vha14-1, VhaAC39-1, Vha100-4

Set: ATP hydrolysis coupled cation transmembrane transport (GO:0099132)
